Organism: Danio rerio
Source: Alliance of Genome Resources disease annotations
Evidence codes: IEA electronic annotation

Associated genes (1):
- qrsl1 (glutaminyl-tRNA amidotransferase subunit QRSL1): implicated via orthology, IEA based on QRSL1 (Hsa)

Disease: combined oxidative phosphorylation deficiency 40
A combined oxidative phosphorylation deficiency that has material basis in homozygous or compound heterozygous mutation in the QRSL1 gene on chromosome 6q21.
Identifier: DOID:0112117
Synonyms: COXPD40; QRSL1-related COXPD; QRSL1-RELATED DISORDER
Parent terms: is a autosomal recessive disease; is a combined oxidative phosphorylation deficiency
